GO term: MLL1/2 complex
Species: Bos taurus
Database: Gene Ontology annotations
Description: A protein complex that can methylate lysine-4 of histone H3, and which contains either of the protein subunits MLL1 or MLL2 in human, or equivalent in other species.
Identifier: GO:0044665
Synonyms: Trx-containing complex
Parent terms: is a histone methyltransferase complex
Child terms with annotated genes: MLL1 complex (23)
Aspect: cellular component
Evidence codes: IBA biological aspect of ancestor; IEA electronic annotation

Genes annotated directly (1):
- MEN1 (menin 1): part of, IBA

Genes annotated directly: part of, IEA (5):
- ASH2L (ASH2 like, histone lysine methyltransferase complex subunit)
- DPY30 (dpy-30 histone methyltransferase complex regulatory subunit)
- HCFC1 (host cell factor C1)
- KMT2B (lysine methyltransferase 2B)
- RBBP5 (RB binding protein 5, histone lysine methyltransferase complex subunit)

Further genes annotated to more specific terms (19):
BACC1, CHD8, E2F6, INO80C, KAT8, KMT2A, LAS1L, MCRS1, MGA, PHF20, PRPF31, RNF2, RUVBL1, RUVBL2, TAF4, TAF6, TAF7, TAF9, WDR5
